Organism: Homo sapiens
Source: DisGeNET, all sources
Class: Disease or Syndrome

Score 0.3 or more (13):
- MT-TL1 (mitochondrially encoded tRNA leucine 1 (UUA/G))
- MT-TF (mitochondrially encoded tRNA phenylalanine)
- MT-TP (mitochondrially encoded tRNA proline)
- MT-TK (mitochondrially encoded tRNA lysine)
- MT-ND5 (mitochondrially encoded NADH dehydrogenase 5)
- MT-TI (mitochondrially encoded tRNA isoleucine)
- IL1A (interleukin 1 alpha)
- IL1B (interleukin 1 beta)
- NR4A2 (nuclear receptor subfamily 4 group A member 2)
- MT-TH (mitochondrially encoded tRNA histidine)
- MT-TQ (mitochondrially encoded tRNA glutamine)
- MT-TS1 (mitochondrially encoded tRNA serine 1 (UCN))
- MT-TS2 (mitochondrially encoded tRNA serine 2 (AGU/C))

Score 0.1 to 0.3 (1):
- MT-TT (mitochondrially encoded tRNA threonine)

Score below 0.1, mostly text-mined (37):
POLG TK2 HSPB1 HSPB2 MMP1 HSPB3 ACTB AHSG SLC25A4 CA8 TPP1 CLN3 CLN5 COX8A CPOX CSTB MT-ATP6 MT-CO2 OPA1 PLXNA2 PRKCD RFX3 SOD2 SPG7 EPM2A
TNFSF10 NAE1 COX5A AFG3L2 PRPF6 FGF21 TRMU COQ8A COQ9 RARS2 CARS2 MTCO2P12

Disease: MERRF Syndrome
UMLS: C0162672
